Gene set: Blood_CT2_CD4 T cell memory
Species: Homo sapiens
Database: Harmonizome dataset HuBMAP ASCT+B Annotations
Link: http://purl.obolibrary.org/obo/CL_0000897
Set type: cell type
Association: gene-cell type associations from curated genetic association studies
Measurement: association by various assays and literature curation

Genes (25):
ODC1 PYCR1 PRF1 NME1 CCR7 SOCS1 ITGA1 IL4R WARS1 TNF IL2 LGALS3 PSAT1 ANXA2 IFI6 PDZD8 GZMB STAT1 CXCR6 CRIP1 CD8A MAL NCOR2 CD3D CD4
